# WAY-645489

Organism: Homo sapiens
Source: Probes & Drugs

Targets (8):
- F2 (coagulation factor II, thrombin): biochemical pActivity 4.53
- FTL (ferritin light chain): biochemical pActivity 4.95
- HSD17B10 (hydroxysteroid 17-beta dehydrogenase 10): biochemical pActivity 4.45
- KMT2A (lysine methyltransferase 2A): biochemical pActivity 4.6
- MAPT (microtubule associated protein tau): biochemical pActivity 5.05
- MEN1 (menin 1): biochemical pActivity 4.6
- PSMD14 (proteasome 26S subunit, non-ATPase 14): biochemical pActivity 4.67
- XBP1 (X-box binding protein 1): biochemical pActivity 5.0
